Set: WP_MIR_124_PREDICTED_INTERACTIONS_WITH_CELL_CYCLE_AND_DIFFERENTIATION
Species: Homo sapiens
Database: MSigDB 2026.2.Hs, WikiPathways
Description: mir 124 predicted interactions with cell cycle and differentiation
Exact source: WP3595

Members (6):
- CTDSP1 (CTD small phosphatase 1)
- PRKAA1 (protein kinase AMP-activated catalytic subunit alpha 1)
- PTBP1 (polypyrimidine tract binding protein 1)
- SIX4 (SIX homeobox 4)
- STK11 (serine/threonine kinase 11)
- STRADB (STE20 related adaptor beta)
